Organism: Sus scrofa
Source: Gene Ontology annotations
Aspect: molecular function
Evidence codes: IEA electronic annotation

Genes annotated directly (1):
- HPGD: enables, IEA

GO term: 15-hydroxyicosatetraenoate dehydrogenase activity
Catalysis of the reaction: NAD(P)+ + (15S)-15-hydroxy-5,8,11-cis-13-trans-icosatetraenoate = NAD(P)H + H+ + 15-oxo-5,8,11-cis-13-trans-icosatetraenoate.
Identifier: GO:0047034
Parent terms: is a oxidoreductase activity, acting on the CH-OH group of donors, NAD or NADP as acceptor
